Organism: Mus musculus
Source: Alliance of Genome Resources disease annotations
Evidence codes: IEA electronic annotation

Associated genes (1):
- Nek2 (NIMA (never in mitosis gene a)-related expressed kinase 2): implicated via orthology, IEA based on NEK2 (Hsa)

Disease: retinitis pigmentosa 67
A retinitis pigmentosa that has material basis in mutation in the NEK2 gene on chromosome 1q32.
Identifier: DOID:0110359
Synonyms: NEK2-RELATED CONDITION; RP67
Parent terms: is a retinitis pigmentosa
